# abnormal kidney collecting duct principal cell morphology

Organism: Mus musculus
Source: Mouse Genome Informatics, Mammalian Phenotype annotations of single-gene genotypes

any structural abnormality of the cuboidal epithelial cells found in the collecting ducts of the kidney which regulate sodium and potassium balance via channels located on the cells apical membrane. Aldosterone increases the number of Na+/K+-ATPase pumps that allow increased sodium reabsorption and potassium secretion whereas antidiuretic hormone (vasopressin) determines the expression of aquaporin channels on the cell surface; together, aldosterone and vasopressin let the principal cell control the quantity of water that is reabsorbed

Genes whose perturbation gives this phenotype (2):
- Os (oligosyndactylism): Os/Os<+> PMID:8430831
- Cd63 (CD63 antigen): Cd63<tm1Psa>/Cd63<tm1Psa> PMID:19075008

Identifier: MP:0011757
Parent terms: is a abnormal kidney collecting duct epithelium morphology
